# HP_PERINUCLEAR_ANTINEUTROPHIL_ANTIBODY_POSITIVITY

Organism: Homo sapiens
Source: MSigDB 2026.2.Hs, Human Phenotype Ontology

Perinuclear antineutrophil antibody positivity. The presence of autoantibodies in the serum that react against proteins predominantly expressed in perinuclear region of neutrophils. [https://orcid.org/0000-0002-7440-8864, PMID:24854381, PMID:27481040, PMID:28661185]

Members (13):
HLA-DPB1, TRAF3, HLA-DPA1, DEF6, PRTN3, BACH2, CTLA4, DNASE1L3, OAS2, CTNNB1, PTPN22, ARPC1B, PLD4

Exact source: HP:0032229
